# regulation of mRNA cis splicing, via spliceosome

Organism: Danio rerio
Source: Gene Ontology annotations
Aspect: biological process
Evidence codes: IGI genetic interaction

Any process that modulates the frequency, rate or extent of mRNA cis splicing, via spliceosome.

Genes annotated directly (1):
- hnrnpa1b (heterogeneous nuclear ribonucleoprotein A1b): involved in, IGI with hnrnpa1b (happens during gastrulation; has input smad2) PMID:28076796; IGI with hnrnpa1b, rpl22, rpl22l1 (happens during gastrulation; has input smad2) PMID:28076796

Identifier: GO:1905744
Synonyms: regulation of nuclear mRNA cis splicing, via spliceosome
Parent terms: is a regulation of mRNA splicing, via spliceosome
Regulates: regulates mRNA cis splicing, via spliceosome
